# MITF (melanocyte inducing transcription factor)

Organism: Homo sapiens
Source: ChEA3, Enrichr query co-occurrence library
Content: the 300 genes that most often appear with the factor in gene lists submitted for enrichment analysis

Co-occurring genes (298):
DLEC1, BHLHE40, NCOA3, SGK1, DDR2, KLF4, PXDN, EGR1, JUN, FOS, LRIG1, ZEB2, SERPINB8, MYC, HOOK2, PTP4A3, DAB2, GPNMB, FN1, THBS1, NRP1, RUNX1, ETS1, ABCA1, PPARG,
AURKB, MEF2C, CDKN1A, ATF3, TCF7L2, EPAS1, CXCL10, PLPPR3, VCAN, CD44, TGFBR2, MAFB, PRNP, LPAR1, CCN2, CAV1, CCND1, NR3C1, PRKCSH, TGFBI, PLPP3, VIM, TNS1, SMAD3, HMOX1,
TIMP3, NELL2, MAF, KLF6, PIK3R1, RORA, NFIA, LGALS3, BCL6, LPL, GSN, CDK6, TXNIP, ARID5B, DUSP6, LIFR, PDPK1, NAV2, PALLD, NDRG1, ID2, DUSP12, ANXA1, AHNAK, PXMP2,
PRDM1, HOOK1, PDK4, HHAT, DPYSL2, SLC7A11, EGR2, EMP1, CXXC1, EGFR, CD36, TNS3, MYLK, PTGS2, PDGFC, PPARGC1A, RIN2, MTUS1, MET, MGLL, TNFAIP3, PIGU, FGFR1, MEIS1, SOX4,
MYOF, TGFB2, GJA1, NIBAN1, JAG1, CREB5, IGF1, FOSL2, NFIB, FOXP1, TGM2, CYP1B1, FOXO1, ID3, TIMP2, CITED2, GAS7, CCN1, TGFBR3, IGFBP3, RGS2, SASH1, KIT, CRIM1, PBX1,
STAT1, MME, KCTD12, CSTB, DCN, SERPINE1, FBXO32, IRS2, AHR, CCND2, RUNX2, TRPS1, SLC8A1, CNTN1, EPS8, FOXO3, FYN, HIF1A, TINAGL1, KLF9, CD9, PLXNC1, GASK1B, SGK3, CELF2,
LTBP1, SMIM29, SPARC, VEGFA, EDNRB, CEBPB, EFEMP1, ANGPT1, BCL2, PDGFRA, ZEB1, CXCR4, PCDH7, LIMCH1, TBX3, NT5E, TEAD1, C3, NR4A2, CHEK2, IGF1R, POLR1G, DUSP4, ETV1, SORBS1,
DST, FBN1, AXL, INPP4B, PCDHB16, NEDD4L, GDF15, RGL1, EBF1, NR2F2, HDAC9, ESR1, CXCL12, ADM, RHOB, PDE4D, CEBPD, DAPK1, GEM, ZFHX3, SOX9, FRMD6, PLK2, EPHA4, CADM1,
MEIS2, ITGA6, CCL2, SELENOP, FANCA, ANK2, SFRP1, ANXA2, MYO10, ENPP2, ETS2, AKAP12, SEMA3C, ADAMTS1, ZBTB20, SNAI2, TPM1, RUNX1T1, SORBS2, CTDSP2, FSTL1, ETV5, ACSL1, CLU, PDE4B,
GADD45A, APOE, THRB, ALCAM, DPYSL3, HTRA1, ARHGAP42, CALD1, GPX3, PLA2G4A, FRMD4B, BHLHE41, ITM2C, PLXDC2, SDC4, PKN1, INHBA, IFIT3, FGFR2, RETREG1, PDZRN3, KITLG, PROS1, TFPI, MRTFA,
LEF1, TRAF3, TSC22D3, EFNA2, PHLDA1, PLAU, GADD45B, MLF2, MMP2, CDC42EP3, DMD, MAP1B, FHL2, ZFP36L1, STAT3, CA2, NR4A1, DHRS3, CPEB4, HSPB8, COL1A1, LHFPL2, IER3, CD55, LPP,
KAT2B, IFIT2, JUNB, IGFBP5, HPGD, ALDH1A1, ITPR1, CFH, ABLIM1, ATXN1, ARHGAP24, CTSB, GBP2, AKR1B1, SDC2, SLIT2, VSIG2, ICAM1, PFKFB3, ANK1, IGFBP7, CTSC, RBMS3
